# BH domain binding

Organism: Homo sapiens
Source: Harmonizome dataset GO Molecular Function Annotations 2025
Set type: molecular function
Association: gene-molecular function associations from curated gene annotations
Measurement: association by literature curation

Interacting selectively and non-covalently with the Bcl-2 homology (BH) domain of a protein. Bcl-2-related proteins share homology in one to four conserved regions designated the Bcl-2 homology (BH) domains BH1, BH2, BH3 and BH4. These domains contribute at multiple levels to the function of these proteins in cell death and survival. Anti-apoptotic members of the Bcl-2 family have four BH domains (BH1-BH4). Pro-apoptotic members have fewer BH domains. (Gene Ontology, GO_0051400)

Genes (6):
- RACK1 (receptor for activated C kinase 1)
- BCL2L1 (BCL2 like 1)
- BAX (BCL2 associated X, apoptosis regulator)
- IRGM (immunity related GTPase M)
- BCL2 (BCL2 apoptosis regulator)
- MCL1 (MCL1 apoptosis regulator, BCL2 family member)

Link: http://amigo.geneontology.org/amigo/term/GO:0051400
